BPC5 binding targets
Arabidopsis thaliana, Plant Cistrome DAP-seq (O'Malley et al. 2016)

Family: BBRBPC
Product: basic pentacysteine 5
GEO sample: GSM1925149
Assay: DAP-seq on native, methylated leaf genomic DNA
Peaks: 215
Target rule: peak summit from 1,000 bp upstream to 200 bp downstream of the gene start

Genes with a peak near their start (82):
ABCC11 ABCI15 ABI2 AGP6 AREB3 ARF10 ARF8 AT1G01725 AT1G01730 AT1G13608 AT1G16858 AT1G16860 AT1G20670 AT1G26558 AT1G28280 AT1G28281 AT1G32700 AT1G33350 AT1G33360 AT1G35420 AT1G63480 AT1G72410 AT1G77150 AT2G01010 AT2G01023
AT2G01440 AT2G02750 AT2G14810 AT2G30740 AT2G32560 AT2G40990 AT2G43800 AT3G06760 AT3G10040 AT3G12950 AT3G12955 AT3G15350 AT3G22210 AT3G30580 AT3G41761 AT3G41762 AT3G41768 AT3G41979 AT3G42060 AT3G53890 AT3G55050 AT3G55960 AT3G57060 AT3G57062 AT3G58340
AT4G12830 AT4G17950 AT4G39900 AT5G13100 AT5G16520 AT5G24610 AT5G55040 AT5G55110 ATSDI1 BEH4 CIPK15 CSN5A EHD2 EOL2 GDPD4 GPAT6 HMGB3 J8 MYB23 MYB94 NAC067 NAC075 NPY2 PHOT2 PRT1
SEC1A SMP1 SQN TPL UBC2 XPO1A ZFWD1
